KLHL11 (Homo sapiens): relations recorded in curated interaction databases

KLHL11 interacts with A2ML1 (BioGRID) [PMID 33961781]; ACADVL (BioGRID) [PMID 33961781]; ACP3 (BioGRID) [PMID 33961781]; ANXA3 (BioGRID) [PMID 33961781]; ANXA8 (BioGRID) [PMID 33961781]; ATP12A (BioGRID) [PMID 33961781]; C1QL4 (IntAct/BioGRID) [PMID 28514442, 33961781]; CALML3 (BioGRID) [PMID 33961781]; CALML5 (BioGRID) [PMID 33961781]; CAPG (BioGRID) [PMID 33961781]; CAPNS2 (BioGRID) [PMID 33961781]; CASQ2 (IntAct/BioGRID) [PMID 26186194, 28514442, 33961781]; CD207 (BioGRID) [PMID 33961781]; CPA4 (BioGRID) [PMID 33961781]; CRABP2 (BioGRID) [PMID 33961781]; CST6 (BioGRID) [PMID 33961781]; CTSV (BioGRID) [PMID 33961781]; CUL3 (IntAct/BioGRID) [PMID 21145461, 23349464, 28514442, 33130828, 33961781, 35563538]; DNAJA2 (BioGRID) [PMID 33961781]; ENDOU (BioGRID) [PMID 33961781]; EPPK1 (BioGRID) [PMID 33961781]; EVPL (BioGRID) [PMID 33961781]; GM2A (BioGRID) [PMID 33961781]; GSDMA (BioGRID) [PMID 33961781]; HEPHL1 (BioGRID) [PMID 33961781].
KLHL11 interacts with IHO1 (IntAct/BioGRID) [PMID 32296183]; IL1RN (BioGRID) [PMID 33961781]; IL36G (BioGRID) [PMID 33961781]; IVL (BioGRID) [PMID 33961781]; JUP (BioGRID) [PMID 33961781]; KIAA0930 (IntAct/BioGRID) [PMID 26186194, 28514442, 33961781]; KLK7 (BioGRID) [PMID 33961781]; LCN2 (BioGRID) [PMID 33961781]; LGALS7 (BioGRID) [PMID 33961781]; LGALS7B (BioGRID) [PMID 33961781]; LLCFC1 (BioGRID) [PMID 33961781]; LNX1 (BioGRID) [PMID 29121065]; LNX2 (BioGRID) [PMID 29121065]; NDRG2 (BioGRID) [PMID 33961781]; NUDCD3 (IntAct) [PMID 25036637]; NUP155 (BioGRID) [PMID 34079125]; PICK1 (IntAct/BioGRID) [PMID 26186194, 28514442, 33961781]; PIPSL (BioGRID) [PMID 33961781]; PLEKHA4 (BioGRID) [PMID 31091453]; PLXDC2 (BioGRID) [PMID 33961781]; POF1B (BioGRID) [PMID 33961781]; POU6F2 (IntAct/BioGRID) [PMID 32296183]; PPL (BioGRID) [PMID 33961781]; PPP4R1 (BioGRID) [PMID 33961781]; RBAK (BioGRID) [PMID 33961781].
KLHL11 interacts with RHPN1 (IntAct/BioGRID) [PMID 28514442, 33961781]; RNF123 (BioGRID) [PMID 33961781]; RXRB (IntAct) [PMID 20195357]; S100A7 (BioGRID) [PMID 33961781]; S100A7A (BioGRID) [PMID 33961781]; SDR9C7 (BioGRID) [PMID 33961781]; SERPINA3 (BioGRID) [PMID 33961781]; SERPINB1 (BioGRID) [PMID 33961781]; SERPINB13 (BioGRID) [PMID 33961781]; SERPINB3 (BioGRID) [PMID 33961781]; SERPINB4 (BioGRID) [PMID 33961781]; SERPINB5 (BioGRID) [PMID 33961781]; SERPINB7 (BioGRID) [PMID 33961781]; SULT2B1 (BioGRID) [PMID 33961781]; TGM1 (BioGRID) [PMID 33961781]; TGOLN2 (BioGRID) [PMID 35696571]; TREX2 (BioGRID) [PMID 33961781]; TRIM29 (BioGRID) [PMID 33961781]; TRIM35 (IntAct/BioGRID) [PMID 28514442]; TYMP (BioGRID) [PMID 33961781]; UBC (BioGRID) [PMID 23314748]; UBQLN2 (IntAct/BioGRID) [PMID 32296183].
KLHL11 is in a complex with CUL3 (IntAct) [PMID 14681455, 23349464, 24959344, 29249570, 35580799]; RBX1 (IntAct) [PMID 14681455, 23349464, 24959344, 29249570, 35580799].